Organism: Xenopus tropicalis
Source: Alliance of Genome Resources disease annotations
Evidence codes: IEA electronic annotation

Associated genes (3):
- ccnd1 (cyclin D1): implicated via orthology, IEA based on CCND1 (Hsa)
- LOC116408818 (parathyroid hormone 4-like): marker via orthology, IEA based on PTH (Hsa)
- vdr (vitamin D receptor): implicated via orthology, IEA based on VDR (Hsa)

Disease: primary hyperparathyroidism
A hyperparathyroidism that is characterized by overproduction of parathyroid hormone and elevated levels of calcium in the blood.
Identifier: DOID:11202
Synonyms: familial primary hyperparathyroidism
Parent terms: is a hyperparathyroidism
